NUSAP1 (Homo sapiens): relations recorded in MSigDB transcription factor motif sets

NUSAP1 has its expression controlled by LEF1; SP1.